# ZNF506 (zinc finger protein 506)

Organism: Homo sapiens
Source: ChEA3 tissue library, circulatory
Content: genes co-expressed with the factor in samples of this tissue

Co-expressed genes (300):
ZNF431, CCDC30, HELB, ZNF383, C4orf36, AGO3, ZNF708, KLRD1, PCDHA4, GLB1L3, CDKL5, GPR155, KRABD5, PDE6A, PHC3, ZBTB25, ZNF37BP, ZNF529, N4BP2L2, INO80D, TEX9, DDHD1, HLA-DQA1, LHFPL5, RP11-33B1.1,
CATSPER2, SPATA6L, SLC35E3, ZNF347, KLF8, FAM221A, ZNF793, INTS6, ASPA, ZNF546, ZNF440, CYB5R4, MTO1, UBN2, OLA1P3, CYB5R5, CTD-2554C21.2, ATXN3, ZNF791, STK3, POU5F2, MBD5, SERPINA10, CCDC125, SLC27A5,
ZNF37A, EYS, RP11-226E21.4, ZNF154, CTD-2311M21.2, SLC35A3, ZNF891, ZNF445, ZC3H11D, RPS6KA5, ZNF774, DMAC2L, KANSL1L, DLEU1, RP11-153M7.3, ZBTB44, AC073333.1, AL023806.1, TRAPPC3L, PTBP2, ZFP14, FGF13, MTRFR, MUC20, ARID1B,
PFN1P2, RPAP2, SYT15, GALR1, ZDHHC15, GABPB2, TIGD1, RP11-386I23.1, ZBTB20, C5AR2, BLOC1S6, MAGI2, ZNF562, OPRM1, ZEB2, WFDC1, C4BPB, ZNF611, RGMA, SAG, CLEC4E, IYD, SLC71A3P, ADCY2, GOLGA2P5,
MGAT4C, ODF2L, ACSBG1, EPPIN, TUT4, PARP15, FAM241A, ZBTB37, ALG13, RASEF, NXNL2, ZNF233, BMS1P1, KCNV1, RP11-646I6.3, CLN5, SSBP2, C15orf40, TCEANC2, ATXN7, USP49, OPHN1, RP11-455G16.1, SCAF11, GADL1,
DELEC1, APOL4, SHPRH, STK33, AP3B2, CYSLTR1, CCDC122, ATP10B, NOPCHAP1, SCAND2P, TTC34, FTO, ZNF224, C12orf76, RP11-307A17.2, PUS7L, CD38, L2HGDH, RP11-453N18.1, ZNF264, AKR1B15, PTGR2, ACSM2B, CFAP69, TMC2,
SGK3, TMEM236, PIAS2, B4GALNT2, SLC25A16, LRRTM2, PGBD2, ZNF8, TMEM45A, RP11-484L7.2, LRRC37BP1, FAM47E, SRGAP3, ZNF493, USF3, NPIPB4, EFCAB6, ZNF439, HTN1, KCNJ13, OMG, KIAA2012, SMAD2, AP4S1, KIR3DX1,
NIBAN3, KPNA5, ASB3, SPDYE16, TPH2, MKLN1, CSMD3, ATAD2B, REL, CYP46A1, UNC80, ASB4, MPV17L, ARL17B, IGFL4, RP11-308D16.2, MED28, RP11-1023L17.1, CA5B, NEDD4, FAM227A, WDPCP, ZNF670-ZNF695, KCNB1, SFT2D2,
CFL1P1, HLA-L, C2orf81, ZNF480, ZNF814, SPN, IKZF3, ZNF280D, MDM4, TRMT9B, ARID2, LINC02898, WHAMMP3, BRWD1, KMT2C, POU2F1, EFCAB13, ZNF141, ZFP82, LCLAT1, ANKRD10, ZNF788P, ARHGAP15, ADGRE2, MCF2L2,
BAZ2B, TERF1, TEX35, CARINH, ZNF91, NFAT5, ZNF283, STARD9, SREK1, KIN, ORC4, AP002962.1, ACSM2A, SHISA9, CCDC171, NUFIP2, RP11-124L9.2, GK5, SMG1, RP11-9J18.1, GPR82, KYNU, ZNF382, NPAP1, ANKRD20A19P,
C2orf92, KIAA0825, PHIP, ADH4, CFLAR, SLC14A2, EFHC1, GPATCH2L, ERVW-1, CCDC200, ZNF667, TAS2R30, POLK, C2CD3, PRDM5, ZNF566, CCDC66, ZNF675, SZT2, ZNF780A, PTEN, VNN3P, ADAM32, LYRM7, DGKH,
SPDYE5, XRCC2, NUDT16L2P, MYSM1, CTCFL, SCAI, TTC39B, PRRG4, RP11-749H20.3, RP11-504P24.3, NAIP, REV3L, MIPOL1, POLR1HASP, RNPC3, CCDC7, XKR4, DYNAP, GTF2IRD2, AC024560.3, BBIP1, ANKLE1, ANKRD36BP2, ARIH1, AAK1
